Organism: Homo sapiens
Source: Harmonizome dataset GO Biological Process Annotations
Set type: biological process
Association: gene-biological process associations from curated gene annotations
Measurement: association by literature curation

Genes (7):
- INPP5K (inositol polyphosphate-5-phosphatase K)
- HMGA2 (high mobility group AT-hook 2)
- APOBEC3H (apolipoprotein B mRNA editing enzyme catalytic subunit 3H)
- TOP2A (DNA topoisomerase II alpha)
- APOBEC3G (apolipoprotein B mRNA editing enzyme catalytic subunit 3G)
- APOBEC3F (apolipoprotein B mRNA editing enzyme catalytic subunit 3F)
- CXCL8 (C-X-C motif chemokine ligand 8)

Gene set: regulation of single stranded viral rna replication via double stranded dna intermediate
Any process that modulates the frequency, rate or extent of single stranded viral RNA replication via double stranded DNA intermediate. (Gene Ontology, GO_0045091)
Link: http://amigo.geneontology.org/amigo/term/GO:0045091
